Organism: Homo sapiens
Source: Harmonizome dataset ESCAPE Omics Signatures of Genes and Proteins for Stem Cells
Set type: PubMedID
Association: gene-PubMedID associations by PubMedID of publication reporting gene signature
Measurement: association by data aggregation

Genes (79):
MED15 SALL4 MED1 RBBP4 KMT2C ZNF462 SMARCC1 TRRAP PBRM1 MED19 MED24 RIF1 POLR2A MED18 DMAP1 L3MBTL2 POU5F1 EHMT1 CDK1 MED8 MED16 MED30 NCOA3 SMARCA4 ING3
POLR2B MED23 DPF2 HDAC2 UBP1 TAF9 JMJD1C POLR2G NRIP1 MED12 CDK8 MED14 MBD3 YEATS4 RBBP5 TAF6 MED13 OGT MED26 MTA1 MED6 MED29 ARID1A SALL1 MED4
TFCP2L1 TAF4 TBP HCFC1 SMARCD1 HDAC1 NR0B1 ESRRA SMARCA5 TAF10 MED7 MED25 KAT8 MED27 MTA2 MTA3 ZBTB9 EP400 MED13L GATAD2B BRD8 WDR5 WIZ TFCP2 CHD4
MED17 POLR2C GATAD2A FKBP15

Gene list: Protein_ESRRB_20362541
Study: PMID:20362541
